ABplpppppp
Caenorhabditis elegans, Alliance of Genome Resources curated wild-type expression

embryonic cell

Identifier: WBbt:0005960
Parent terms: is a embryonic cell

Genes expressed here (5):
- mab-5 (Homeobox protein mab-5): (Nematoda Life Stage, in situ reporter) PMID:1363090
- elt-6 (Transcription factor elt-6): (Nematoda Life Stage, in situ reporter) PMID:11532911
- ten-1 (EGF-like domain-containing protein;Teneurin-1;Tox-GHH domain-containing protein): (Nematoda Life Stage, in situ reporter) PMID:15936327
- egl-18 (Putative transcription factor egl-18): (Nematoda Life Stage, in situ reporter) PMID:11532911
- pal-1 (Homeobox protein pal-1): (Nematoda Life Stage, immunohistochemistry) PMID:11133155
